Gene set: methionine metabolic process
Species: Homo sapiens
Database: Harmonizome dataset GO Biological Process Annotations 2023
Description: The chemical reactions and pathways involving methionine (2-amino-4-(methylthio)butanoic acid), a sulfur-containing, essential amino acid found in peptide linkage in proteins. (Gene Ontology, GO_0006555)
Link: http://amigo.geneontology.org/amigo/term/GO_0006555
Set type: biological process
Association: gene-biological process associations from curated gene annotations
Measurement: association by literature curation

Genes (8):
- MTHFD1 (methylenetetrahydrofolate dehydrogenase, cyclohydrolase and formyltetrahydrofolate synthetase 1)
- MAT1A (methionine adenosyltransferase 1A)
- SMS (spermine synthase)
- MTR (5-methyltetrahydrofolate-homocysteine methyltransferase)
- ADI1 (acireductone dioxygenase 1)
- MTHFR (methylenetetrahydrofolate reductase)
- MSRA (methionine sulfoxide reductase A)
- MTRR (5-methyltetrahydrofolate-homocysteine methyltransferase reductase)
